Organism: Homo sapiens
Source: Harmonizome dataset Pathway Commons Protein-Protein Interactions
Set type: interacting protein
Association: protein-protein associations from low-throughput or high-throughput protein-protein interaction data
Measurement: association by data aggregation

Genes (10):
- BAG4 (BAG cochaperone 4)
- DAP3 (death associated protein 3)
- MAPK1 (mitogen-activated protein kinase 1)
- RIPK1 (receptor interacting serine/threonine kinase 1)
- TNFRSF1A (TNF receptor superfamily member 1A)
- TNFSF12 (TNF superfamily member 12)
- TNFSF15 (TNF superfamily member 15)
- TRADD (TNFRSF1A associated via death domain)
- TRAF2 (TNF receptor associated factor 2)
- UBC (ubiquitin C)

Gene set: TNFRSF25
tumor necrosis factor receptor superfamily, member 25. The protein encoded by this gene is a member of the TNF-receptor superfamily. This receptor is expressed preferentially in the tissues enriched in lymphocytes, and it may play a role in regulating lymphocyte homeostasis. This receptor has been shown to stimulate NF-kappa B activity and regulate cell apoptosis. The signal transduction of this receptor is mediated by various death domain containing adaptor proteins. Knockout studies in mice suggested the role of this gene in the removal of self-reactive T cells in the thymus. Multiple alternatively spliced transcript variants of this gene encoding distinct isoforms have been reported, most of which are potentially secreted molecules. The alternative splicing of this gene in B and T cells encounters a programmed change upon T-cell activation, which predominantly produces full-length, membrane bound isoforms, and is thought to be involved in controlling lymphocyte proliferation induced by T-cell activation. [provided by RefSeq, Jul 2008] (NCBI Entrez Gene Database, 8718)
Link: http://www.ncbi.nlm.nih.gov/gene/8718
